mannitol transmembrane transport
Rattus norvegicus, Gene Ontology annotations

The directed movement of mannitol across a membrane. Mannitol is the alditol derived from D-mannose by reduction of the aldehyde group.

Identifier: GO:0015797
Parent terms: is a polyol transmembrane transport; is a carbohydrate transmembrane transport
Aspect: biological process
Evidence codes: ISO sequence orthology

Genes annotated directly (1):
- Slc26a6 (solute carrier family 26 member 6): involved in, ISO
